protein sequestering activity
Saccharomyces cerevisiae S288C, Gene Ontology annotations

Binding to a protein to prevent it from interacting with other partners or to inhibit its localization to the area of the cell or complex where it is active.

Identifier: GO:0140311
Parent terms: is a molecular sequestering activity
Aspect: molecular function
Evidence codes: IDA direct assay; IMP mutant phenotype

Genes annotated directly (5):
- BTN2 (Btn2p): enables, IMP PMID:31649258
- HSP42 (heat shock protein HSP42): enables, IMP PMID:31649258
- PFY1 (profilin): enables, IDA PMID:10953013
- PTP3 (tyrosine protein phosphatase PTP3): enables, IMP (part of cellular hyperosmotic response; occurs in cytoplasm; has input HOG1) PMID:10817757
- TWF1 (twinfilin TWF1): enables, IDA PMID:9700161
